# negative regulation of chondrocyte development

Organism: Mus musculus
Source: Gene Ontology annotations
Aspect: biological process
Evidence codes: IBA biological aspect of ancestor; IGI genetic interaction; ISO sequence orthology

Any process that decreases the rate, frequency, or extent of the process whose specific outcome is the progression of a chondrocyte over time, from its commitment to its mature state. Chondrocyte development does not include the steps involved in committing a chondroblast to a chondrocyte fate.

Genes annotated directly (3):
- Pthlh (parathyroid hormone-like peptide): acts upstream of or within, ISO PMID:9008714
- Rflnb (refilin B): acts upstream of or within, IGI with Rflna PMID:24436304 | involved in, IBA
- Rflna (refilin A): acts upstream of or within, IGI with Rflnb PMID:24436304 | involved in, IBA

Identifier: GO:0061182
Parent terms: is a negative regulation of cell development; is a negative regulation of chondrocyte differentiation; is a regulation of chondrocyte development
Regulates: negatively regulates chondrocyte development
